Organism: Homo sapiens
Source: Harmonizome dataset MotifMap Predicted Transcription Factor Targets
Set type: transcription factor
Association: target gene-transcription factor associations predicted using known transcription factor binding site motifs
Measurement: association by computational motif search

Genes (17):
IL13 PSMA3 ADAM10 MIR1284 NRXN1 KCNE2 SNORD74 CNOT4 KDM2A MIR4268 FAM43B MFAP3 CD86 MIR193A CNOT6L FERD3L KCNJ16

Gene set: NFAT2
nuclear factor of activated T-cells, cytoplasmic, calcineurin-dependent 1. The product of this gene is a component of the nuclear factor of activated T cells DNA-binding transcription complex. This complex consists of at least two components: a preexisting cytosolic component that translocates to the nucleus upon T cell receptor (TCR) stimulation, and an inducible nuclear component. Proteins belonging to this family of transcription factors play a central role in inducible gene transcription during immune response. The product of this gene is an inducible nuclear component. It functions as a major molecular target for the immunosuppressive drugs such as cyclosporin A. Multiple alternatively spliced transcript variants encoding distinct isoforms have been identified for this gene. Different isoforms of this protein may regulate inducible expression of different cytokine genes. [provided by RefSeq, Jul 2013] (NCBI Entrez Gene Database, 4772)
